GO term: homologous chromosome segregation
Species: Gallus gallus
Database: Gene Ontology annotations
Description: The cell cycle process in which replicated homologous chromosomes are organized and then physically separated and apportioned to two sets during the first division of the meiotic cell cycle. Each replicated chromosome, composed of two sister chromatids, aligns at the cell equator, paired with its homologous partner; this pairing off, referred to as synapsis, permits genetic recombination. One homolog (both sister chromatids) of each morphologic type goes into each of the resulting chromosome sets.
Identifier: GO:0045143
Synonyms: meiosis I, chromosome segregation
Parent terms: is a meiotic chromosome segregation; part of meiosis I
Child terms with annotated genes: homologous chromosome pairing at meiosis (25); chromosome localization to nuclear envelope involved in homologous chromosome segregation (5)
Aspect: biological process
Evidence codes: IBA biological aspect of ancestor

Genes annotated directly: involved in, IBA (5):
MEIKIN, PTTG2, SGO2, LOC424111, SGO1

Further genes annotated to more specific terms (26):
- A0A8V0ZMC9
- FANCD2 (Fanconi anemia complementation group D2)
- CCDC36 (coiled-coil domain containing 36)
- DMC1 (DNA meiotic recombinase 1)
- MND1 (meiotic nuclear divisions 1)
- HORMAD1 (HORMA domain containing 1)
- MEI4 (meiotic double-stranded break formation protein 4)
- MEIOC (meiosis specific with coiled-coil domain)
- SPATA22 (spermatogenesis associated 22)
- SHOC1 (shortage in chiasmata 1)
- TERB1 (telomere repeat binding bouquet formation protein 1)
- NAIF1 (nuclear apoptosis inducing factor 1)
- FBXO47 (F-box protein 47)
- SYCE3 (synaptonemal complex central element protein 3)
- A0A8V0XL70
- HORMAD2 (HORMA domain containing 2)
- TEX11 (testis expressed 11)
- RNF212 (ring finger protein 212)
- SYCE2 (synaptonemal complex central element protein 2)
- C1orf146 (C1orf146 homolog)
- SUN1 (Sad1 and UNC84 domain containing 1)
- TRIP13 (thyroid hormone receptor interactor 13)
- SYCP1 (synaptonemal complex protein 1)
- A0A8V0XNL9
- MAJIN (membrane anchored junction protein)
- PSMC3IP (PSMC3 interacting protein)
